Organism: Mus musculus
Source: miEAA, miRPathDB GO Biological process mature

microRNAs (4):
mmu-miR-466c-5p, mmu-miR-1306-5p, mmu-miR-466o-5p, mmu-miR-466b-5p

microRNA set: cellular protein complex disassembly
